Organism: Mus musculus
Source: MSigDB 2026.2.Mm, Mammalian Phenotype Ontology

Members (363):
Il6st, Adamdec1, Prkab1, Tmem106a, Pomc, Adora2b, Sh3bp2, Mc4r, Ing4, Vav1, Il22, Lif, Wdr41, Relb, Trp53, Rhbdd3, Peli1, Parg, Rnf115, Usp49, Gt(ROSA)26Sor, Atf2, Mefv, Ticam1, Prkce,
Trim65, Casp4, Siglec1, Wwp2, Trim35, Tyk2, Serpine1, Ramp1, Psmb10, Slc33a1, Ifi35, Igtp, Hcfc2, Mapkapk2, Znfx1, AW112010, Sarm1, Tnfrsf1b, Lsm3, Dhx58, Zdhhc1, Brcc3, Olfm4, Cfhr1, Cxcl16,
Csf1r, Sros1, Gpr183, Clec4d, Ifnl3, Stx11, Mtfmt, Nfkbib, Tradd, Thbd, Flt3, Sra1, Ptgs2os, Ptger4, Il12rb2, Cyrib, Mep1a, Prf1, Smpdl3b, Siglech, Klra17, Zcchc3, Usp18, Traj18, Msmp,
Ldlr, Zc3h12c, Icos, Prap1, Gbp5, Trim31, Socs1, Enpp2, Oasl1, Tbk1, Dusp1, Crh, Nmi, Abraxas2, Nfkb1, Foxo1, Tnfrsf10b, Mmp25, Selenov, Rnf122, Cebpb, Hexb, Nckap1l, Il12b, Lacc1,
Lgmn, Foxn1, F3, Gpr21, Il4ra, Foxp3, Zfpm1, Ddx60, Nlrx1, Tnfaip8, Tfpi2, Ube2s, Trem2, Gata1, Usp21, Colgalt2, Mavs, Tlr8, Snrnp40, Ifnb1, Ddx46, Il6, Peli2, Lep, Stat6,
Pycard, Fasl, Yod1, Brd2, Nlrc3, Il13, Pip4k2c, Mir122, Scarb1, Aim2, Adar, Pcsk1, Nfkbia, Arid5a, Il18bp, Nfatc2ip, Asah1, Myd88, Fos, Sirt3, Nod2, Plcd1, Tslp, Ifnar1, Parp9,
Socs2, N4bp1, Slamf6, Cxcr2, Tbc1d23, Mcpt1, Ifit2, Clic4, Irf1, Ctsc, Npy1r, Trim41, Mpl, Il23a, Osmr, Tmem268, Clec4e, Cd44, Ccr1, Ms4a7, Mir146, C4bp, Krt1, Clec7a, Il2,
Itln1, Rnf128, Atg16l1, Egr1, Samsn1, Ifngr1, C3ar1, Lepr, Cd14, Spp1, Irf7, Zfp35, Il1a, Gpr101, Sgms1, Tollip, Prdx5, Nlrp6, Ppia, Il18, Mvk, Ackr1, Mmp9, Irak4, Il5,
Ffar2, Ackr4, Il10ra, Gimap5, Bag4, Lgals3bp, Olr1, Il13ra1, Notch2, Il1r2, Lrrc8e, C1qtnf4, Dusp11, Cxcl5, Vsig4, Fcer1a, Marchf2, C3, Hspb8, Ifng, Rasal3, Mertk, Smg1, Bbs12, Jmjd8,
Irf9, Smcr8, Ace2, Hck, Trpm2, Il6ra, Lta, Nkg7, Sod1, Snx8, Ccdc50, Parp1, Arrb2, Zc3h12a, Tnf, Klhdc10, Irgm1, Zdhhc11, Procr, Inpp5d, Apba3, Unc93b1, U90926, C5ar1, Tnfrsf1a,
Nmu, Siglece, Card11, Traf2, Rsad2, Xaf1, Tlr7, Ager, Ash1l, Zdhhc12, Mif, Zg16, Slc15a4, Smad3, Rab27a, Il1rn, Lyn, Mbl1, Stk38, Ccdc92, Nfe2l2, Mta2, Tnfaip8l2, Cd28, Nfil3,
Trim38, Itgb2, Zranb1, Marchf5, Cd163, Trex1, Pld4, Bpi, Rhbdf2, Ifi204, Il27, Selenok, Tlr4, Il10, Hectd3, Irf5, Sting1, Il12rb1, Marchf3, Il13ra2, Il27ra, Rc3h1, Ccr3, Usp20, Ctse,
Hdac6, Trafd1, Txndc2, Casp12, Tnk2, Ncoa3, Trim13, Cav1, Itgal, Stat4, Cd19, F2rl1, Tlr2, Il1r1, Serpinb1a, Cabin1, Slc2a6, Mst1r, Lrrc4c, Il23r, C9orf72, Hnrnpd, Clec4a2, Adam17, Sectm1a,
Irf3, Cgas, Otud1, Mstn, Rdur, Serpina6, Nlrp3, Lrrc55os, Retnlb, Riox2, Pglyrp2, Ccl2, Muc5ac, Klra8, Apex1, Pik3cd, 1700016L21Rik, Slc6a14, Atp7b, Irak2, Copg1, Dusp22, Itgad, Gnai2, Pacsin1,
Polg, Map3k14, Trim8, Il1b, Stat1, Lrrc19, Lat2, Cd209d, Pdia6, S100a9, Il12a, Pilrb1, Ptpn6

Set: MP_ABNORMAL_CIRCULATING_CYTOKINE_LEVEL
deviation from the normal levels in the blood of any of the non-antibody proteins made by inflammatory leukocytes and some non-leukocytic cells that affect the behavior of other cells
Exact source: MP:0010210
